# PC(o-18:1(9Z)/18:2(9Z,12Z))

Organism: Homo sapiens
Source: Harmonizome dataset HMDB Metabolites of Enzymes
Set type: metabolite
Association: protein-metabolite associations by manual literature curation
Measurement: association by literature curation

Genes (44):
ATP8B2, PLD3, ATP11B, ATP11C, ATP8A2, ATP10B, PLSCR4, PLA2G5, PLSCR2, PLA2G4A, LCAT, ATP8B4, PLA2G3, CEPT1, PLA2G2F, SGMS2, PLA2G2D, PCTP, ATP8B1, PLA2G10, PLA2G2C, ATP11A, ATP9A, PLA2G1B, PLTP,
LRAT, LPCAT2, PLA2G2A, CHPT1, SGMS1, PLA2G2E, PLSCR1, LPCAT3, PLA2G12A, PLD2, PLD4, PLD1, ATP10A, ATP10D, LPCAT1, PLSCR3, ATP8B3, PLSCR5, ATP8A1

Link: http://www.hmdb.ca/metabolites/HMDB13429
